# PD135534

Organism: Homo sapiens
Source: Probes & Drugs

Targets (4):
- FGFR1 (fibroblast growth factor receptor 1): biochemical pActivity 7.77
- MAP3K7 (mitogen-activated protein kinase kinase kinase 7): biochemical pActivity 6.26
- SRC (SRC proto-oncogene, non-receptor tyrosine kinase): covalent; biochemical pActivity 8.52
- YES1 (YES proto-oncogene 1, Src family tyrosine kinase): biochemical pActivity 8.26
